Organism: Macaca mulatta
Source: Gene Ontology annotations
Aspect: biological process
Evidence codes: IBA biological aspect of ancestor; IEA electronic annotation

Genes annotated directly (2):
- SLC30A6 (solute carrier family 30 member 6): involved in, IBA
- SLC30A9 (solute carrier family 30 member 9): involved in, IEA; IBA

Genes annotated directly: involved in, IEA (10):
MT3 SLC30A1 SLC30A5 SLC30A7 SLC30A8 SLC39A13 SLC39A5 SLC39A8 SLC39A9 TRPM7

Further genes annotated to more specific terms (18):
- AP3D1 (adaptor related protein complex 3 subunit delta 1)
- SLC39A3 (solute carrier family 39 member 3)
- SLC39A4 (solute carrier family 39 member 4)
- SLC39A14 (solute carrier family 39 member 14)
- SLC39A1 (solute carrier family 39 member 1)
- SLC39A6 (solute carrier family 39 member 6)
- SLC30A10 (solute carrier family 30 member 10)
- SLC30A2 (solute carrier family 30 member 2)
- SLC1A1 (solute carrier family 1 member 1)
- TRPM2 (transient receptor potential cation channel subfamily M member 2)
- SLC39A11 (solute carrier family 39 member 11)
- TMEM163 (transmembrane protein 163)
- SLC39A7 (solute carrier family 39 member 7)
- SLC30A4 (solute carrier family 30 member 4)
- SLC39A10 (solute carrier family 39 member 10)
- SLC39A12 (solute carrier family 39 member 12)
- SLC39A2 (solute carrier family 39 member 2)
- SLC30A3 (solute carrier family 30 member 3)

GO term: zinc ion transport
The directed movement of zinc (Zn II) ions into, out of or within a cell, or between cells, by means of some agent such as a transporter or pore.
Identifier: GO:0006829
Synonyms: zinc II ion transport; zinc transport
Parent terms: is a transition metal ion transport
Child terms with annotated genes: zinc ion transmembrane transport (28)
